Organism: Homo sapiens
Source: Probes & Drugs

Targets (90):
- ABL1 (ABL proto-oncogene 1, non-receptor tyrosine kinase): biochemical pActivity 7.0
- ABL2 (ABL proto-oncogene 2, non-receptor tyrosine kinase): biochemical pActivity 6.14
- ACSL5 (acyl-CoA synthetase long chain family member 5): biochemical pActivity 8.1
- ACVR1 (activin A receptor type 1): biochemical pActivity 5.58
- ACVR1B (activin A receptor type 1B): biochemical pActivity 5.82
- ALK (ALK receptor tyrosine kinase): biochemical pActivity 5.57
- AURKB (aurora kinase B): biochemical pActivity 5.7
- AURKC (aurora kinase C): biochemical pActivity 5.68
- AXL (AXL receptor tyrosine kinase): biochemical pActivity 6.4
- BCR (BCR activator of RhoGEF and GTPase): biochemical pActivity 5.64
- BLK (BLK proto-oncogene, Src family tyrosine kinase): biochemical pActivity 6.76
- BTK (Bruton tyrosine kinase): biochemical pActivity 5.37
- CAMK2B (calcium/calmodulin dependent protein kinase II beta): biochemical pActivity 5.3
- CHEK2 (checkpoint kinase 2): biochemical pActivity 5.6
- CLPP1: biochemical pActivity 5.01
- CLPP2: biochemical pActivity 5.01
- CSF1R (colony stimulating factor 1 receptor): inhibitor; biochemical pActivity 6.96
- CSNK1E (casein kinase 1 epsilon): biochemical pActivity 5.55
- DDR1 (discoidin domain receptor tyrosine kinase 1): biochemical pActivity 8.24
- DDR2 (discoidin domain receptor tyrosine kinase 2): biochemical pActivity 6.66
- EGFR (epidermal growth factor receptor): biochemical pActivity 6.16
- EIF2AK1 (eukaryotic translation initiation factor 2 alpha kinase 1): biochemical pActivity 5.5
- EPHA1 (EPH receptor A1): biochemical pActivity 5.28
- EPHA3 (EPH receptor A3): biochemical pActivity 5.43
- EPHA6 (EPH receptor A6): biochemical pActivity 7.44
- EPHA7 (EPH receptor A7): biochemical pActivity 6.21
- EPHA8 (EPH receptor A8): biochemical pActivity 5.28
- EPHB4 (EPH receptor B4): biochemical pActivity 5.96
- EPHB6 (EPH receptor B6): biochemical pActivity 6.66
- ERBB2 (erb-b2 receptor tyrosine kinase 2): biochemical pActivity 5.96
- ERBB3 (erb-b2 receptor tyrosine kinase 3): biochemical pActivity 6.75
- ERBB4 (erb-b2 receptor tyrosine kinase 4): biochemical pActivity 5.88
- ERN1 (endoplasmic reticulum to nucleus signaling 1): biochemical pActivity 6.29
- FER (FER tyrosine kinase): biochemical pActivity 6.0
- FGFR1 (fibroblast growth factor receptor 1): biochemical pActivity 7.43
- FGFR2 (fibroblast growth factor receptor 2): biochemical pActivity 7.46
- FGFR3 (fibroblast growth factor receptor 3): biochemical pActivity 7.64
- FGFR4 (fibroblast growth factor receptor 4): biochemical pActivity 6.07
- FGR (FGR proto-oncogene, Src family tyrosine kinase): biochemical pActivity 5.96
- FLT1 (fms related receptor tyrosine kinase 1): inhibitor; biochemical pActivity 8.3
- FLT3 (fms related receptor tyrosine kinase 3): inhibitor; biochemical pActivity 6.0
- FLT4 (fms related receptor tyrosine kinase 4): inhibitor; biochemical pActivity 8.52
- FRK (fyn related Src family tyrosine kinase): biochemical pActivity 6.62
- FYN (FYN proto-oncogene, Src family tyrosine kinase): biochemical pActivity 6.11
- GAK (cyclin G associated kinase): biochemical pActivity 5.77
- HCK (HCK proto-oncogene, Src family tyrosine kinase): biochemical pActivity 6.23
- KDR (kinase insert domain receptor): inhibitor; biochemical pActivity 8.98
- KIT (KIT proto-oncogene, receptor tyrosine kinase): inhibitor; biochemical pActivity 8.52; drug target
- LCK (LCK proto-oncogene, Src family tyrosine kinase): biochemical pActivity 6.94
- LTK (leukocyte receptor tyrosine kinase): biochemical pActivity 5.68
- LYN (LYN proto-oncogene, Src family tyrosine kinase): biochemical pActivity 6.88
- MAP2K2 (mitogen-activated protein kinase kinase 2): biochemical pActivity 5.5
- MAP2K5 (mitogen-activated protein kinase kinase 5): biochemical pActivity 5.82
- MAP3K19 (mitogen-activated protein kinase kinase kinase 19): biochemical pActivity 6.6
- MAP4K1 (mitogen-activated protein kinase kinase kinase kinase 1): biochemical pActivity 6.04
- MAP4K2 (mitogen-activated protein kinase kinase kinase kinase 2): biochemical pActivity 6.04
- MAP4K3 (mitogen-activated protein kinase kinase kinase kinase 3): biochemical pActivity 5.7
- MAP4K4 (mitogen-activated protein kinase kinase kinase kinase 4): biochemical pActivity 5.8
- MAP4K5 (mitogen-activated protein kinase kinase kinase kinase 5): biochemical pActivity 7.0
- MERTK (MER proto-oncogene, tyrosine kinase): biochemical pActivity 5.58
- MET (MET proto-oncogene, receptor tyrosine kinase): biochemical pActivity 6.24
- MINK1 (misshapen like kinase 1): biochemical pActivity 6.04
- MST1R (macrophage stimulating 1 receptor): biochemical pActivity 5.77
- MTREX (Mtr4 exosome RNA helicase): biochemical pActivity 5.58
- PDGFRA (platelet derived growth factor receptor alpha): inhibitor; biochemical pActivity 7.44
- PDGFRB (platelet derived growth factor receptor beta): inhibitor; biochemical pActivity 8.3
- PLK4 (polo like kinase 4): biochemical pActivity 5.69
- PRKD2 (protein kinase D2): biochemical pActivity 5.7
- PTK6 (protein tyrosine kinase 6): biochemical pActivity 6.25
- RET (ret proto-oncogene): biochemical pActivity 8.0
- RIPK2 (receptor interacting serine/threonine kinase 2): biochemical pActivity 7.01
- SIK2 (salt inducible kinase 2): biochemical pActivity 5.68
- SLK (STE20 like kinase): biochemical pActivity 7.66
- SRC (SRC proto-oncogene, non-receptor tyrosine kinase): biochemical pActivity 7.2
- STK10 (serine/threonine kinase 10): biochemical pActivity 6.85
- STK26 (serine/threonine kinase 26): biochemical pActivity 5.35
- STK3 (serine/threonine kinase 3): biochemical pActivity 5.4
- STK33 (serine/threonine kinase 33): biochemical pActivity 6.27
- STK35 (serine/threonine kinase 35): biochemical pActivity 8.27
- STK4 (serine/threonine kinase 4): biochemical pActivity 5.37
- SYK (spleen associated tyrosine kinase): biochemical pActivity 5.9
- TAOK1 (TAO kinase 1): biochemical pActivity 5.8
- TAOK2 (TAO kinase 2): biochemical pActivity 5.23
- TAOK3 (TAO kinase 3): biochemical pActivity 5.3
- TEK (TEK receptor tyrosine kinase): biochemical pActivity 6.85
- TGFBR1 (transforming growth factor beta receptor 1): biochemical pActivity 5.73
- TIE1 (tyrosine kinase with immunoglobulin like and EGF like domains 1): biochemical pActivity 6.54
- TNIK (TRAF2 and NCK interacting kinase): biochemical pActivity 6.09
- TYRO3 (TYRO3 protein tyrosine kinase): biochemical pActivity 6.08
- YES1 (YES proto-oncogene 1, Src family tyrosine kinase): biochemical pActivity 6.58

Compound: CEDIRANIB
